Organism: Rattus norvegicus
Source: Alliance of Genome Resources disease annotations
Evidence codes: IEA electronic annotation

Associated genes (2):
- Prph2 (peripherin 2): implicated via orthology, IEA based on PRPH2 (Hsa)
- Htra1 (HtrA serine peptidase 1): implicated via orthology, IEA based on HTRA1 (Hsa)

Further genes annotated to more specific terms (2):
- Ctnna1 (catenin alpha 1)
- Mapkapk3 (MAPK activated protein kinase 3)

Disease: patterned macular dystrophy
A macular degeneration characterized by abnormal accumulation of lipofuscin in the retinal pigment epithelium in a distinct pattern, patterns include; reticular ('fishnet-like'), macroreticular ('spider-shaped'), and butterfly-shaped.
Identifier: DOID:0060863
Synonyms: butterfly dystrophy of retinal pigment epithelium; butterfly-shaped pigmentary macular dystrophy; butterfly-shaped pigment dystrophy of the fovea; patterned dystrophy of retinal pigment epithelium
Parent terms: is a dystrophies primarily involving the retinal pigment epithelium; is a macular degeneration
Child terms with annotated genes: patterned macular dystrophy 2 (1); patterned macular dystrophy 3 (1); patterned macular dystrophy 1 (1)
